Organism: Homo sapiens
Source: DisGeNET, all sources
Class: Disease or Syndrome

Score below 0.1, mostly text-mined (7):
AGT, CRP, MMP14, NPPC, SERPINE1, PLG, VEGFA

Disease: Mural thrombus
UMLS: C0333205
